Organism: Homo sapiens
Source: Enrichr library DisGeNET
Set type: genes associated with a disease
Resource: https://www.disgenet.org

Genes (78):
- ACE (angiotensin I converting enzyme)
- AIRE (autoimmune regulator)
- ANXA5 (annexin A5)
- APOBEC3G (apolipoprotein B mRNA editing enzyme catalytic subunit 3G)
- APOH (apolipoprotein H)
- APP (amyloid beta precursor protein)
- BANK1 (B cell scaffold protein with ankyrin repeats 1)
- BLK (BLK proto-oncogene, Src family tyrosine kinase)
- C4A (complement C4A (Chido/Rodgers blood group))
- CCL2 (C-C motif chemokine ligand 2)
- CD226 (CD226 molecule)
- CLIP2 (CAP-Gly domain containing linker protein 2)
- CPB2 (carboxypeptidase B2)
- DNMT1 (DNA methyltransferase 1)
- EDN1 (endothelin 1)
- EGF (epidermal growth factor)
- EPO (erythropoietin)
- F2 (coagulation factor II, thrombin)
- F2R (coagulation factor II thrombin receptor)
- F2RL1 (F2R like trypsin receptor 1)
- F3 (coagulation factor III, tissue factor)
- F5 (coagulation factor V)
- FLVCR1 (FLVCR choline and heme transporter 1)
- FOXP3 (forkhead box P3)
- GPI (glucose-6-phosphate isomerase)
- HLA-B (major histocompatibility complex, class I, B)
- HLA-DMA (major histocompatibility complex, class II, DM alpha)
- HLA-DMB (major histocompatibility complex, class II, DM beta)
- HLA-DRB1 (major histocompatibility complex, class II, DR beta 1)
- HLA-DRB4 (major histocompatibility complex, class II, DR beta 4)
- HLA-G (major histocompatibility complex, class I, G)
- HSPA4 (heat shock protein family A (Hsp70) member 4)
- IL17A (interleukin 17A)
- IL2RA (interleukin 2 receptor subunit alpha)
- IL31RA (interleukin 31 receptor A)
- IRF5 (interferon regulatory factor 5)
- ISG20 (interferon stimulated exonuclease gene 20)
- LMNA (lamin A/C)
- LOC105369230
- LRP8 (LDL receptor related protein 8)
- MARK2 (microtubule affinity regulating kinase 2)
- MBL2 (mannose binding lectin 2)
- MIR19B1 (microRNA 19b-1)
- MIR20A (microRNA 20a)
- MLH1 (mutL homolog 1)
- MMP2 (matrix metallopeptidase 2)
- MPO (myeloperoxidase)
- MT-CO3 (mitochondrially encoded cytochrome c oxidase III)
- MTHFR (methylenetetrahydrofolate reductase)
- MTOR (mechanistic target of rapamycin kinase)
- NLRP3 (NLR family pyrin domain containing 3)
- NOD2 (nucleotide binding oligomerization domain containing 2)
- NPHP1 (nephrocystin 1)
- NR1I2 (nuclear receptor subfamily 1 group I member 2)
- NUDT10 (nudix hydrolase 10)
- NUDT11 (nudix hydrolase 11)
- NXPH1 (neurexophilin 1)
- PLA2G1B (phospholipase A2 group IB)
- PLA2G2A (phospholipase A2 group IIA)
- PLA2G6 (phospholipase A2 group VI)
- PLG (plasminogen)
- PMS2 (PMS1 homolog 2, mismatch repair system component)
- PON1 (paraoxonase 1)
- PTGS1 (prostaglandin-endoperoxide synthase 1)
- PWAR1 (Prader Willi/Angelman region RNA 1)
- RBM45 (RNA binding motif protein 45)
- SELPLG (selectin P ligand)
- SERPINE1 (serpin family E member 1)
- SLC52A1 (solute carrier family 52 member 1)
- SLC52A2 (solute carrier family 52 member 2)
- STAT4 (signal transducer and activator of transcription 4)
- TBCA (tubulin folding cofactor A)
- TLR2 (toll like receptor 2)
- TLR4 (toll like receptor 4)
- TLR7 (toll like receptor 7)
- TLR8 (toll like receptor 8)
- TNF (tumor necrosis factor)
- VIM (vimentin)

Gene list: Polyendocrinopathies, Autoimmune
